Organism: Gallus gallus
Source: Gene Ontology annotations
Aspect: biological process
Evidence codes: IEA electronic annotation; ISS sequence or structural similarity

Genes annotated directly (2):
- RIOX1 (ribosomal oxygenase 1): involved in, IEA; ISS
- SOX9 (SRY-box 9): involved in, ISS; IEA

Genes annotated directly: involved in, IEA (24):
A0A8V0YBI2, CDK6, CHRD, DLK1, FGF23, GREM1, HDAC7, IPO7, LIMD1, LRP5, NBR1, NOCT, NOG, NOTCH1, PTCH1, PTEN, RANBP3L, RORB, SEMA4D, SMAD6, TMEM53, TNFAIP6, TWIST1, VEGFC

GO term: negative regulation of osteoblast differentiation
Any process that stops, prevents, or reduces the frequency, rate or extent of osteoblast differentiation.
Identifier: GO:0045668
Synonyms: down regulation of osteoblast differentiation; down-regulation of osteoblast differentiation; downregulation of osteoblast differentiation
Parent terms: is a negative regulation of cell differentiation; is a regulation of osteoblast differentiation
Regulates: negatively regulates osteoblast differentiation
